GO term: negative regulation of growth
Species: Gallus gallus
Database: Gene Ontology annotations
Description: Any process that stops, prevents or reduces the rate or extent of growth, the increase in size or mass of all or part of an organism.
Identifier: GO:0045926
Synonyms: down regulation of growth; down-regulation of growth; downregulation of growth
Parent terms: is a regulation of growth; is a negative regulation of biological process
Regulates: negatively regulates growth
Child terms with annotated genes: negative regulation of cell growth (63); negative regulation of developmental growth (22)
Aspect: biological process
Evidence codes: IEA electronic annotation

Genes annotated directly (3):
- CDKN1B (cyclin dependent kinase inhibitor 1B): involved in, IEA
- IGFBP5 (insulin like growth factor binding protein 5): involved in, IEA
- ING4 (inhibitor of growth family member 4): involved in, IEA

Further genes annotated to more specific terms (72):
A0A8V0YDX6, ABHD17A, ACVR1B, BCL6, BMP10, BMPR2, BRCA1, CCN3, CDHR2, CDKN2AIP, CGRRF1, CRLF3, DCBLD2, DCSTAMP, DCUN1D3, DIP2B, DNAJB2, DUSP10, ENPP1, EPHA7, FBP1, FHL1, FRZB, GAS1, HNF4A,
HYAL1, HYAL2, IHH, INHBA, IP6K2, LATS2, MAP2, MINAR1, MSTN, MSX1, MYL2, MYOZ1, NAIF1, NME6, NOG, OSGIN1, OSGIN2, OSTN, OVOB, PPP1R19B, PPT1, PTHLH, PTPRS, RACK1, RB1,
RBBP7, SEMA3G, SESN1, SESN2, SFRP1, SFRP2, SLC6A4, SLIT2, SLIT3, SMARCA2, SMARCA4, ST7L, STK11, TBX5, TGFB2, ULK1, ULK2, VGLL4, WT1, WWC1, WWC2, WWC3
